GO term: dipeptide transmembrane transporter activity
Species: Arabidopsis thaliana
Database: Gene Ontology annotations
Description: Enables the transfer of a dipeptide from one side of a membrane to the other. A dipeptide is a combination of two amino acids linked together by a peptide (-CO-NH-) bond.
Identifier: GO:0071916
Parent terms: is a oligopeptide transmembrane transporter activity
Aspect: molecular function
Evidence codes: IBA biological aspect of ancestor; IDA direct assay; IEA electronic annotation; IGI genetic interaction

Genes annotated directly (4):
- PTR1 (peptide transporter 1): enables, IDA PMID:15500465; IGI with SGD:S000001801 PMID:15500465; IBA
- PTR2 (peptide transporter 2): enables, IDA PMID:7656990; IGI with SGD:S000001801 PMID:7656990
- PTR3 (peptide transporter 3): enables, IGI with SGD:S000001801 PMID:17143616; IEA
- PTR5 (peptide transporter 5): enables, IDA PMID:18753286; IBA

Genes annotated directly: enables, IEA (13):
AT1G22540, AT3G53960, AT1G22550, AT5G46040, AT1G72125, AT2G40460, AT1G72120, AT5G14940, AT3G54450, AT1G22570, AT1G72140, AT1G72130, AT2G37900
